Compound: PD230033
Species: Homo sapiens
Database: Probes & Drugs

Targets (8):
- MAPK1 (mitogen-activated protein kinase 1): biochemical pActivity 5.8
- KDM4E (lysine demethylase 4E): biochemical pActivity 5.0
- NPSR1 (neuropeptide S receptor 1): biochemical pActivity 5.1
- ALDH1A1 (aldehyde dehydrogenase 1 family member A1): biochemical pActivity 4.65
- HTT (huntingtin): biochemical pActivity 4.75
- MAPT (microtubule associated protein tau): biochemical pActivity 6.9
- RORC (RAR related orphan receptor C): biochemical pActivity 4.45
- AMPC: biochemical pActivity 6.2
